Organism: Homo sapiens
Source: miEAA, miRTarBase mature

microRNAs (28):
hsa-miR-548s hsa-miR-371a-5p hsa-miR-4781-3p hsa-miR-3613-3p hsa-miR-6747-3p hsa-miR-588 hsa-miR-483-3p hsa-miR-3187-3p hsa-miR-372-5p hsa-miR-6848-3p hsa-miR-640 hsa-miR-4435 hsa-miR-1228-3p hsa-miR-616-5p hsa-miR-1306-5p hsa-miR-6131 hsa-miR-764 hsa-miR-3663-5p hsa-miR-3934-5p hsa-miR-371b-5p hsa-miR-4701-5p hsa-miR-4668-5p hsa-miR-4755-3p hsa-miR-125a-3p hsa-miR-106b-5p
hsa-miR-6843-3p hsa-miR-4716-5p hsa-miR-373-5p

microRNA set: CWF19L1
